SH3TC1 (Homo sapiens): relations recorded in MSigDB transcription factor motif sets

SH3TC1 has its expression controlled by ELF2; ETS2; MAZ; SPI1; TCF3.